Disease: infantile hypophosphatasia
Species: Rattus norvegicus
Database: Alliance of Genome Resources disease annotations
Description: A hypophosphatasia that has material basis in homozygous or compound heterozygosity mutation in the gene encoding tissue-nonspecific alkaline phosphatase (ALPL) on chromosome 1p36.
Identifier: DOID:0110914
Synonyms: HOPS; HPPI; phosphoethanolaminuria
Parent terms: is a hypophosphatasia
Evidence codes: IEA electronic annotation

Associated genes (4):
- Alpp (alkaline phosphatase, placental): implicated via orthology, IEA based on PHO8 (Sce)
- Akp3 (alkaline phosphatase 3, intestine, not Mn requiring): implicated via orthology, IEA based on PHO8 (Sce)
- Alpl (alkaline phosphatase, biomineralization associated): implicated via orthology, IEA based on ALPL (Hsa), Alpl (Mmu), PHO8 (Sce)
- Alpi (alkaline phosphatase, intestinal): implicated via orthology, IEA based on PHO8 (Sce)
